calcium ion binding involved in regulation of presynaptic cytosolic calcium ion concentration
Gallus gallus, Gene Ontology annotations

The directed change of presynaptic cytosolic free calcium ion concentration in the cytosol via the reversible binding of calcium ions to calcium-binding proteins in the cytosol thereby modulating the spatial and temporal dynamics of changes in presynaptic cytosolic calcium concentrations.

Identifier: GO:0099534
Synonyms: calcium ion binding involved in regulation of presynaptic cytosolic calcium levels; presynaptic calcium ion buffering; regulation of presynaptic cytosolic calcium ion concentration by calcium ion buffering
Parent terms: is a calcium ion binding
Aspect: molecular function
Evidence codes: ISS sequence or structural similarity

Genes annotated directly (1):
- CALB2 (calbindin 2): enables, ISS
